Organism: Homo sapiens
Source: Harmonizome dataset GO Biological Process Annotations
Set type: biological process
Association: gene-biological process associations from curated gene annotations
Measurement: association by literature curation

Genes (8):
- API5 (apoptosis inhibitor 5)
- CFDP1 (chromatin remodeling protein CFDP1)
- CHD8 (chromodomain helicase DNA binding protein 8)
- DDIAS (DNA damage induced apoptosis suppressor)
- GAS6 (growth arrest specific 6)
- PIK3CA (phosphatidylinositol-4,5-bisphosphate 3-kinase catalytic subunit alpha)
- PIK3CG (phosphatidylinositol-4,5-bisphosphate 3-kinase catalytic subunit gamma)
- SFRP1 (secreted frizzled related protein 1)

Gene list: negative regulation of fibroblast apoptotic process
Any process that stops, prevents or reduces the frequency, rate or extent of fibroblast apoptotic process. (Gene Ontology, GO_2000270)
Link: http://amigo.geneontology.org/amigo/term/GO:2000270
